Organism: Mus musculus
Source: miEAA, NPInter mature

microRNAs (5):
mmu-miR-211-5p mmu-miR-204-5p mmu-miR-7670-3p mmu-miR-6410 mmu-miR-6361

microRNA set: Tor4a
